Bell's palsy
Xenopus tropicalis, Alliance of Genome Resources disease annotations

A facial paralysis resulting from dysfunction in the cranial nerve VII (facial nerve).

Identifier: DOID:12506
Synonyms: acute idiopathic facial neuropathy; acute inflammatory facial neuropathy; Bell's (facial) palsy; Bell's Palsies; Bell palsies; Bell palsy
Parent terms: is a facial paralysis; is a syndrome; is a Herpesviridae Infections
Evidence codes: IEA electronic annotation

Associated genes (2):
- ppia (peptidylprolyl isomerase A (cyclophilin A)): marker via orthology, IEA based on PPIA (Hsa)
- LOC100488106 (peptidyl-prolyl cis-trans isomerase): marker via orthology, IEA based on PPIA (Hsa)
